Organism: Sus scrofa
Source: Gene Ontology annotations
Aspect: molecular function
Evidence codes: IBA biological aspect of ancestor; IEA electronic annotation

Genes annotated directly (3):
- LIG1: enables, IEA; IBA
- LIG3: enables, IEA; IBA
- LIG4: enables, IEA; IBA

GO term: DNA ligase (ATP) activity
Catalysis of the reaction: ATP + deoxyribonucleotide(n) + deoxyribonucleotide(m) = AMP + diphosphate + deoxyribonucleotide(n+m).
Identifier: GO:0003910
Parent terms: is a DNA ligase activity
